Organism: Mus musculus
Source: singleCellBase
Tissue: Small intestine

Markers, PMID 28467820 (3):
Ascl2, Lgr5, Olfm4

Markers, PMID 28467820 (2):
- Mki67 (antigen identified by monoclonal antibody Ki 67)
- Tuba1b (tubulin, alpha 1B)

Markers, PMID 28686870 (3):
Ascl2, Lgr5, Olfm4

Markers, PMID 30392957 (5):
Slc12a2, Ascl2, Lgr5, Olfm4, Axin2

Markers, PMID 30526881 (1):
NA

Cell type: Stem cells, Small intestine
Subtypes: Intestinal Stem cells (ISCs); Cycling stem cells; Lgr5-eGFP+ stem cells
Papers: Non-equivalence of Wnt and R-spondin ligands during Lgr5+ intestinal stem cell self-renewal | Intestinal Enteroendocrine Lineage Cells Possess Homeostatic and Injury-Inducible Stem Cell Activity | T helper cell cytokines modulate intestinal stem cell renewal and differentiation | Human Intestinal Organoids Maintain Self-Renewal Capacity and Cellular Diversity in Niche-Inspired Culture Condition
